# abnormality of cranial sutures

Organism: Homo sapiens
Source: Harmonizome dataset HPO Gene-Disease Associations
Set type: phenotype
Association: gene-phenotype associations by mapping disease genes to disease phenotypes
Measurement: association by data aggregation

Any anomaly of a cranial suture, that is one of the six membrane-covered openings in the incompletely ossified skull of the fetus or newborn infant. (Human Phenotype Ontology, HP_0011329)

Genes (149):
FBLN5, TGFBR2, ATR, BMP1, FLNB, MASP1, EFEMP2, CLCN7, GLI3, PCNT, HSD17B4, AKT1, COMT, ABCC8, FGFR1, SP7, HIRA, AGT, WDR35, GP1BB, GORAB, STAT3, NSUN2, CYP26B1, CYP2R1,
SLC12A6, LRP5, COL10A1, CEP152, ROR2, SETBP1, PLOD2, COL1A1, TMCO1, H19, ERF, FGFR3, ARVCF, ORC6, POR, MMP2, ERCC1, COL1A2, ADAMTS2, P3H1, WDR19, ANTXR1, FLNA, ASPA, PTEN,
TNXB, RUNX2, BPNT2, REN, COLEC11, ALDH18A1, NFIX, TGFBR1, LMNA, FBN1, SC5D, ATP7A, CHST14, ACTB, SCN9A, SEC23A, KRAS, ERCC5, RPS19, CPAP, FAM111A, SCARF2, TBCE, CTSK, SLC34A3,
NAA10, ASXL1, EFNB1, MSX2, KCNJ11, ZMPSTE24, UFD1, KANSL1, GNPTAB, PEX19, DMP1, ALX4, ESCO2, AGTR1, ACE, ERCC6, INS, LIG4, FAT4, RETREG1, IFT43, IFITM5, ORC1, GCK, TBX1,
VDR, ALPL, BANF1, CDT1, HSPG2, CRTAP, CDC6, SH3PXD2B, ATRIP, ORC4, PTDSS1, ACTG1, COL11A1, NOTCH2, SKI, WNK1, IFT122, RPS6KA3, ADSL, HPGD, PEX1, FGFR2, RBBP8, KIF1A, NSD1,
IFT140, AMER1, CYP27B1, ERCC2, RAB23, DCHS1, TNFSF11, RECQL4, GPC6, POU1F1, CREBBP, TCIRG1, SNX10, IRX5, B3GLCT, PEX14, CCBE1, MED12, FOXG1, PPIB, FKBP10, BMP4, TWIST1, SLC2A10

Link: http://compbio.charite.de/hpoweb/showterm?id=HP:0011329
